KRTAP6-2 (Homo sapiens): relations recorded in curated interaction databases

KRTAP6-2 interacts with ADAM12 (IntAct/BioGRID) [PMID 32296183]; ADAMTSL4 (IntAct/BioGRID) [PMID 32296183]; ANAPC11 (IntAct/BioGRID) [PMID 32296183]; ANKS1A (BioGRID) [PMID 32296183]; ANXA11 (IntAct/BioGRID) [PMID 32296183]; APOBEC1 (IntAct/BioGRID) [PMID 32296183]; AQP1 (IntAct/BioGRID) [PMID 32296183]; ARID5A (IntAct/BioGRID) [PMID 32296183]; ATG9A (IntAct/BioGRID) [PMID 32296183]; ATN1 (IntAct/BioGRID) [PMID 32296183]; ATOSB (IntAct/BioGRID) [PMID 32296183]; ATPAF2 (IntAct/BioGRID) [PMID 32296183]; BEX2 (IntAct/BioGRID) [PMID 32296183]; BHLHE40 (IntAct/BioGRID) [PMID 32296183]; C10orf55 (IntAct/BioGRID) [PMID 32296183]; C1orf94 (IntAct/BioGRID) [PMID 32296183]; C6orf15 (IntAct/BioGRID) [PMID 32296183]; CAMK2A (IntAct/BioGRID) [PMID 32296183]; CAMK2B (IntAct/BioGRID) [PMID 32296183]; CASC3 (IntAct/BioGRID) [PMID 32296183]; CATSPER1 (IntAct/BioGRID) [PMID 32296183]; CCDC120 (IntAct/BioGRID) [PMID 32296183]; CCDC17 (IntAct/BioGRID) [PMID 32296183]; CCDC28A-AS1 (BioGRID) [PMID 32296183]; CCER1 (IntAct/BioGRID) [PMID 32296183].
KRTAP6-2 interacts with CCNK (IntAct/BioGRID) [PMID 32296183]; CELF5 (IntAct/BioGRID) [PMID 32296183]; CERCAM (IntAct/BioGRID) [PMID 32296183]; CERK (IntAct/BioGRID) [PMID 32296183]; CFP (IntAct/BioGRID) [PMID 32296183]; CHIC2 (IntAct/BioGRID) [PMID 32296183]; CIMIP1 (IntAct/BioGRID) [PMID 32296183]; CIMIP2B (IntAct/BioGRID) [PMID 32296183]; COL8A1 (IntAct/BioGRID) [PMID 32296183]; CREB5 (IntAct/BioGRID) [PMID 32296183]; CTRC (IntAct/BioGRID) [PMID 32296183]; CYSRT1 (IntAct/BioGRID) [PMID 32296183]; DAZAP2 (IntAct/BioGRID) [PMID 32296183]; DHRS1 (IntAct/BioGRID) [PMID 32296183]; DMRT3 (IntAct/BioGRID) [PMID 32296183]; ENKD1 (IntAct/BioGRID) [PMID 32296183]; ESR2 (IntAct/BioGRID) [PMID 32296183]; FAAP20 (IntAct/BioGRID) [PMID 32296183]; FAM168A (IntAct/BioGRID) [PMID 32296183]; FAM83A (IntAct/BioGRID) [PMID 32296183]; FOXD2 (IntAct/BioGRID) [PMID 32296183]; FOXD4L1 (IntAct/BioGRID) [PMID 32296183]; FOXD4L3 (IntAct/BioGRID) [PMID 32296183]; FOXP3 (IntAct/BioGRID) [PMID 32296183]; FRS3 (IntAct/BioGRID) [PMID 32296183].
KRTAP6-2 interacts with GALT (IntAct/BioGRID) [PMID 32296183]; GATA3 (IntAct/BioGRID) [PMID 32296183]; GCM2 (IntAct/BioGRID) [PMID 32296183]; GLIS2 (IntAct/BioGRID) [PMID 32296183]; GLYCTK (IntAct/BioGRID) [PMID 32296183]; GNE (IntAct/BioGRID) [PMID 32296183]; GPS2 (IntAct/BioGRID) [PMID 32296183]; GRINA (IntAct/BioGRID) [PMID 32296183]; GRN (IntAct/BioGRID) [PMID 32296183]; GSTP1 (IntAct/BioGRID) [PMID 32296183]; HAPLN2 (IntAct/BioGRID) [PMID 32296183]; HELT (IntAct/BioGRID) [PMID 32296183]; HEY1 (IntAct/BioGRID) [PMID 32296183]; HEY2 (IntAct/BioGRID) [PMID 32296183]; HEYL (IntAct/BioGRID) [PMID 32296183]; HHEX (IntAct/BioGRID) [PMID 32296183]; HOXA1 (IntAct/BioGRID) [PMID 32296183]; HOXB9 (IntAct/BioGRID) [PMID 32296183]; HOXC8 (IntAct/BioGRID) [PMID 32296183]; HOXC9 (IntAct/BioGRID) [PMID 32296183]; HSF4 (IntAct/BioGRID) [PMID 32296183]; HYAL2 (IntAct/BioGRID) [PMID 32296183]; IGFN1 (IntAct/BioGRID) [PMID 32296183]; INCA1 (IntAct/BioGRID) [PMID 32296183]; INO80B (IntAct/BioGRID) [PMID 32296183].
KRTAP6-2 interacts with ITGB4 (IntAct/BioGRID) [PMID 32296183]; KLHL38 (IntAct/BioGRID) [PMID 32296183]; KPRP (IntAct/BioGRID) [PMID 32296183]; KRT83 (IntAct/BioGRID) [PMID 32296183]; KRTAP11-1 (IntAct/BioGRID) [PMID 32296183]; KRTAP12-1 (IntAct/BioGRID) [PMID 32296183]; KRTAP12-2 (IntAct/BioGRID) [PMID 32296183]; KRTAP12-3 (IntAct/BioGRID) [PMID 32296183]; KRTAP12-4 (IntAct/BioGRID) [PMID 32296183]; KRTAP15-1 (IntAct/BioGRID) [PMID 32296183]; KRTAP19-5 (IntAct/BioGRID) [PMID 32296183]; KRTAP26-1 (IntAct/BioGRID) [PMID 32296183]; KRTAP3-3 (IntAct/BioGRID) [PMID 32296183]; KRTAP4-11 (IntAct/BioGRID) [PMID 32296183]; KRTAP4-12 (IntAct/BioGRID) [PMID 32296183]; KRTAP6-1 (IntAct/BioGRID) [PMID 32296183]; KRTAP6-3 (BioGRID) [PMID 32296183]; LASP1 (IntAct/BioGRID) [PMID 32296183]; LCE2B (IntAct/BioGRID) [PMID 32296183]; LCE2D (IntAct/BioGRID) [PMID 32296183]; LCE5A (IntAct/BioGRID) [PMID 32296183]; LETM1 (IntAct/BioGRID) [PMID 32296183]; LGALS9C (IntAct/BioGRID) [PMID 32296183]; LRFN4 (IntAct/BioGRID) [PMID 32296183]; LRRC41 (IntAct/BioGRID) [PMID 32296183].
KRTAP6-2 interacts with LYVE1 (IntAct/BioGRID) [PMID 32296183]; MEIS2 (IntAct/BioGRID) [PMID 32296183]; MGAT5B (BioGRID) [PMID 32296183]; MKRN3 (IntAct/BioGRID) [PMID 32296183]; NAF1 (IntAct/BioGRID) [PMID 32296183]; NDUFA9 (IntAct/BioGRID) [PMID 32296183]; NEU4 (IntAct/BioGRID) [PMID 32296183]; NFKBID (IntAct/BioGRID) [PMID 32296183]; NID2 (BioGRID) [PMID 32296183]; NPBWR2 (IntAct/BioGRID) [PMID 32296183]; NR1D2 (IntAct/BioGRID) [PMID 32296183]; NSD1 (IntAct/BioGRID) [PMID 32296183]; OLIG3 (IntAct/BioGRID) [PMID 32296183]; OTX1 (IntAct/BioGRID) [PMID 32296183]; PATL1 (IntAct/BioGRID) [PMID 32296183]; PATZ1 (IntAct/BioGRID) [PMID 32296183]; PAX3 (IntAct/BioGRID) [PMID 32296183]; PDP1 (IntAct/BioGRID) [PMID 32296183]; PHLDA1 (BioGRID) [PMID 32296183]; PITX1 (IntAct/BioGRID) [PMID 32296183]; PKD2 (IntAct/BioGRID) [PMID 32296183]; PLEKHN1 (IntAct/BioGRID) [PMID 32296183]; PLSCR4 (IntAct/BioGRID) [PMID 32296183]; POGZ (IntAct/BioGRID) [PMID 32296183]; POU5F2 (IntAct/BioGRID) [PMID 32296183].
KRTAP6-2 interacts with PRR13 (IntAct/BioGRID) [PMID 32296183]; PRR3 (IntAct/BioGRID) [PMID 32296183]; PRR30 (IntAct/BioGRID) [PMID 32296183]; PRR35 (IntAct/BioGRID) [PMID 32296183]; RASD1 (IntAct/BioGRID) [PMID 32296183]; RBFOX2 (IntAct/BioGRID) [PMID 32296183]; RBPMS2 (IntAct/BioGRID) [PMID 32296183]; RERE (IntAct/BioGRID) [PMID 32296183]; RHOXF2 (IntAct/BioGRID) [PMID 32296183]; RNF38 (IntAct/BioGRID) [PMID 32296183]; ROR2 (IntAct/BioGRID) [PMID 32296183]; RTP5 (IntAct/BioGRID) [PMID 32296183]; RUNX1T1 (IntAct/BioGRID) [PMID 32296183]; RUSC1 (IntAct/BioGRID) [PMID 32296183]; SAMD7 (IntAct/BioGRID) [PMID 32296183]; SAXO4 (IntAct/BioGRID) [PMID 32296183]; SHARPIN (IntAct/BioGRID) [PMID 32296183]; SIAH3 (IntAct/BioGRID) [PMID 32296183]; SMAP2 (IntAct/BioGRID) [PMID 32296183]; SMARCC1 (IntAct/BioGRID) [PMID 32296183]; SMN1 (IntAct/BioGRID) [PMID 32296183]; SMN2 (IntAct/BioGRID) [PMID 32296183]; SMUG1 (IntAct/BioGRID) [PMID 32296183]; SNRPB (IntAct/BioGRID) [PMID 32296183]; SNRPC (IntAct/BioGRID) [PMID 32296183].
KRTAP6-2 interacts with SPAG8 (IntAct/BioGRID) [PMID 32296183]; SPATA8 (IntAct/BioGRID) [PMID 32296183]; SPMIP9 (IntAct/BioGRID) [PMID 32296183]; TBX6 (IntAct/BioGRID) [PMID 32296183]; TCF7L2 (IntAct/BioGRID) [PMID 32296183]; TEKT3 (IntAct/BioGRID) [PMID 32296183]; TEKT4 (IntAct/BioGRID) [PMID 32296183]; TEKT5 (IntAct/BioGRID) [PMID 32296183]; TENT5B (IntAct/BioGRID) [PMID 32296183]; TENT5D (IntAct/BioGRID) [PMID 32296183]; TEPSIN (IntAct/BioGRID) [PMID 32296183]; TFAP2D (IntAct/BioGRID) [PMID 32296183]; TLE5 (IntAct/BioGRID) [PMID 32296183]; TLX2 (IntAct/BioGRID) [PMID 32296183]; TLX3 (IntAct/BioGRID) [PMID 32296183]; TNIP1 (IntAct/BioGRID) [PMID 32296183]; TOLLIP (IntAct/BioGRID) [PMID 32296183]; TPRX1 (IntAct/BioGRID) [PMID 32296183]; TRIP13 (IntAct/BioGRID) [PMID 32296183]; TSGA10IP (IntAct/BioGRID) [PMID 32296183]; TSPAN4 (IntAct/BioGRID) [PMID 32296183]; TSPYL6 (IntAct/BioGRID) [PMID 32296183]; VAC14 (IntAct/BioGRID) [PMID 32296183]; VENTX (IntAct/BioGRID) [PMID 32296183]; VGLL3 (IntAct/BioGRID) [PMID 32296183].
KRTAP6-2 interacts with VPS37C (IntAct/BioGRID) [PMID 32296183]; YPEL3 (BioGRID) [PMID 32296183]; ZBTB32 (IntAct/BioGRID) [PMID 32296183]; ZC3H10 (IntAct/BioGRID) [PMID 32296183]; ZIC1 (IntAct/BioGRID) [PMID 32296183]; ZNF414 (IntAct/BioGRID) [PMID 32296183]; ZNF503 (IntAct/BioGRID) [PMID 32296183]; ZNF581 (IntAct/BioGRID) [PMID 32296183]; ZNF683 (IntAct/BioGRID) [PMID 32296183]; ZNF843 (IntAct/BioGRID) [PMID 32296183].